GO term: central nervous system neuron development
Species: Drosophila melanogaster
Database: Gene Ontology annotations
Description: The process whose specific outcome is the progression of a neuron whose cell body is located in the central nervous system, from initial commitment of the cell to a neuronal fate, to the fully functional differentiated neuron.
Identifier: GO:0021954
Parent terms: is a neuron development; part of central nervous system neuron differentiation
Child terms with annotated genes: central nervous system neuron axonogenesis (7)
Aspect: biological process
Evidence codes: IDA direct assay; IMP mutant phenotype

Genes annotated directly (2):
- fru (fruitless): involved in, IDA PMID:16281036
- ph-p (polyhomeotic proximal): involved in, IMP PMID:16495309

Further genes annotated to more specific terms (7):
CG14043, Ulp1, velo, Sumo, spas, pira, Abi
